Organism: Homo sapiens
Source: Enrichr library Rummagene signatures
Set type: gene sets mined from supplementary tables of open-access papers
Resource: https://rummagene.com/

Labelled up (23):
RAB11FIP3, ARL2BP, SDR16C5, PPP3CA, AKR1C4, AKR1C3, BAD, PCSK2, PRKCA, HNF1B, ECE1, G6PC2, EDN1, AKR1C1, AKR1C2, GLUL, ANXA1, CACNA1C, ADM, AGT, SGPL1, FZD4, SOX4

Gene list: PMC7471622-mmc6.xlsx-up Or Down Age Toddler adult-Unnamed 8
Study: PMC7471622
